Red-Cell Aplasia, Pure
Homo sapiens, Harmonizome dataset CTD Gene-Disease Associations

disease cluster belonging to disease group unknown (Genetic Association Database)

Link: http://ctdbase.org/detail.go?type=disease&acc=MESH:D012010
Set type: disease
Association: gene-disease associations by manual literature curation
Measurement: association by literature curation

Genes (21):
- TNF (tumor necrosis factor)
- ABCC3 (ATP binding cassette subfamily C member 3)
- IL6 (interleukin 6)
- S100A8 (S100 calcium binding protein A8)
- CYP3A4 (cytochrome P450 family 3 subfamily A member 4)
- SLC22A2 (solute carrier family 22 member 2)
- CASP3 (caspase 3)
- ABCC2 (ATP binding cassette subfamily C member 2)
- CAT (catalase)
- BAX (BCL2 associated X, apoptosis regulator)
- CYP2C19 (cytochrome P450 family 2 subfamily C member 19)
- DDIT3 (DNA damage inducible transcript 3)
- BCL2 (BCL2 apoptosis regulator)
- HMGB1 (high mobility group box 1)
- S100A9 (S100 calcium binding protein A9)
- FOS (Fos proto-oncogene, AP-1 transcription factor subunit)
- HLA-B (major histocompatibility complex, class I, B)
- ABCB1 (ATP binding cassette subfamily B member 1)
- GADD45A (growth arrest and DNA damage inducible alpha)
- ALB (albumin)
- TP53 (tumor protein p53)
